# ETV7 (ETS variant transcription factor 7)

Organism: Homo sapiens
Source: ChEA3 tissue library, heart
Content: genes co-expressed with the factor in samples of this tissue

Co-expressed genes (300):
FMN2, ADAMTS12, RP11-8H2.1, ZFHX2, FICD, DRC2, DIAPH3, LSM12P1, PIGCP1, ULBP1, CTPS1, ETV5, UCHL1, PRKD1, GLI2, SLFNL1, LYPD6B, RP11-690I21.1, TPM4, APCDD1L, ARMC9, SLC31A1, DCDC2B, PSTK, PRPS1P2,
CCDC190, BRAP, RHOA, DHFRP1, ENC1, HLCS, ITGB1P1, DEGS1, MOK, SPRED3, RP11-155G14.5, CYP2F2P, SLC38A12, PDIA5, PCNPP1, KRT18, AC008522.1, PCDH10, FRMD6, ARSB, XPOT, TCTN3, SLC35B4, ASIC1, ATL1,
ALG8, TNFRSF11B, TOR1B, RP5-864K19.6, IBSP, PIP5K1A, C11orf24, GLA, TOR1A, RAB36, RP11-792A8.3, SRM, GLIPR1, DCLRE1B, CDK15, PSAT1, SRPRB, MCOLN2, NIPA2, OXTR, KCTD8, BRPF3, MPZL1, SLC7A1, RAB23,
DDAH1, DDX47, ZSWIM6, CREB3L2, DAB2, RP11-501C14.7, SLC39A6, TRAF3, TULP3, CALU, MFSD2A, TP53I11, ZDHHC9, ALDH1B1, PDCD1LG2, DUXA, CARS1, IGLV5-52, CREB3L1, EXT1, AREL1, TMEM237, ZNF473, ARL4C, WNK4,
RXFP1, S100A11, SLBP, RP4-756H11.5, TPST1, MARS1, ZNF804A, RGS4, SPOCD1, GARS1, TMEM14A, SLC29A3, CSNK2A2, ANKRD61, CNN3, MTCL3, KCTD4, HAS3, NKX3-1, DCTN5, KDELR3, TAGLN, LANCL2, POM121C, ENTPD7,
KRTAP1-5, CALD1, TCEA1P4, MINAR1, PPP1R10, NAGPA, PCK2, RPS11P5, CAP1, GORASP2, CLIP3, UTP25, CEMIP2, CSMD2, SH3RF1, URB2, FBLN7, PSG1, SEC24A, ZSCAN22, NSF, TLCD3A, MYO1B, RIOK1, KIAA1549L,
USP14, SLC37A3, ENO1P2, POLR3B, OCRL, ZBTB39, RP3-403A15.5, TM7SF3, SEC31A, MTMR2, BMPER, DHDDS, QSOX2, OR7E7P, NUAK1, DUSP14, OTUB2, PLEKHA8P1, NHLH1, NIPA1, TCP11L1, EIF2B1, HHIPL1, DPAGT1, RPN2,
NRP2, BTD, KRTAP2-3, EEF1AKMT3, TPGS2, ASPHD1, MYO1D, NRXN3, VN1R81P, CDH10, BFSP1, ZFP69B, POLR3C, SPRED2, ITGA5, PLXNB3, SEC24D, CERKL, ADAM12, LASP1, RP3-468K18.6, SGPL1, RP11-62J1.3, RPS3AP34, SLC39A11,
PRUNE2, MTHFD2, HSF2BP, ANO10, INHBE, GPR50, AMIGO2, SENP1, GBA1, CCDC6, AQP11, DYNLL1, TMEM181, CSF2, IFFO2, ALG3, CNIH3, SPATA31H1, BNIP3P27, NAPSA, ARF4, GTF2IP23, RP11-438L7.3, CCL26, TMED3,
ELAPOR2, C5orf46, E2F3, PRAG1, GS1-124K5.12, SHBG, KLF3P1, WDR53, PIGV, MFAP5, CENPS, FAM167A, KMT5A, IARS1, PAPSS2, PRSS12, RECK, BZW1P2, ACSBG2, THAP12P8, PLBD2, SUSD1, RP11-79D8.2, GPR179, KCTD10,
TNFRSF21, ACTN1, GALNT10, FOLR1, IKBIP, ERRFI1, RNF182, RP11-567G24.1, COL4A1, ZNF280B, DDX20, TM4SF20, RGMB, DDX55, BACE1, B4GALT1, PLOD2, PSTPIP2, LRRC8D, KIF3B, FSHR, SPAG1, GPR19, POLH, INA,
LOX, DPY19L2P5, PSG5, TFG, NIP7, CHST11, KDELR2, NRBF2, PXDN, DNAH10, LRP12, RAI14, H2AC16, CKAP4, LIMA1, JTBP1, BST1, APMAP, SLC2A10, ATP6V0A2, TET3, FOXF2, HMGXB4, FARP2, NEMP1
